Organism: Danio rerio
Source: TFLink, small- and large-scale evidence

Targets (3):
cptp, ddah2, eif2s3

Transcription factor: sox10 (SRY-box transcription factor 10)
